Organism: Homo sapiens
Source: Harmonizome dataset HuBMAP ASCT+B Annotations
Set type: cell type
Association: gene-cell type associations from curated genetic association studies
Measurement: association by various assays and literature curation

Genes (7):
ADAMTS6, SOX17, PECAM1, SERPINE2, SLC14A1, PALMD, TM4SF1

Set: Kidney_CT1_Efferent Arteriole Endothelial cell
Link: http://purl.obolibrary.org/obo/CL_1001099
